ZBED2 (zinc finger BED-type containing 2)
Homo sapiens, ChEA3 tissue library, pancreas

Content: genes co-expressed with the factor in samples of this tissue

Co-expressed genes (300):
VGLL1, SCEL, LAMA3, GPR87, ANO1, SERPINB5, IL1A, RP11-885L14.1, OTOP2, FGFBP1, P2RY2, PHACTR3, RP11-989E6.13, OR8R1P, RP11-1166P10.1, BDNF, RHOD, KRT8P18, LPCAT2, HNRNPA1P33, IFNWP19, C6orf15, LPAR1, RP11-281P11.1, MPRIP,
C13orf42, ACSS2, PORCN, OR7E4P, ADRB2, ACTBP1, ARHGAP23, FAM25A, THAP12P8, TCF19, FERMT1, TMEM139, TRIM16, OR4C6, AC013268.3, RP11-240B13.2, DCBLD2, PTGES, RBMS2, STYK1, GJB3, ITGA6, CDC6, BMAL2, FOXM1,
SLC44A2, RP11-807H22.6, CALB1, CALHM3, RP11-159J3.1, FLNB, MILR1, ITPRID2, ITGBL1, DHRS9, BORA, ALG1L5P, TPD52L2, UPK2, LRRK1, TOP1, CLMB, UPK3B, RHOF, ITPK1, HOXA7, CCDC85C, SNX5, PCSK9, LIG1,
RP11-125O5.2, ZNF488, FLG, MYOF, EZR, HRCT1, SLC44A3-AS1, TAP2, F3, LAMB3, MBOAT1, FBXW10B, KRT78, KRT18P50, RPL39L, EMP1, SULT1A4, FADS1, LGALS9B, DUXAP2, OR7E91P, SLC48A1, ZNF185, BDH2P1, SCGB3A2,
STK24P1, RNF225, MEAK7, SOX15, STS, KRT8P21, LAMC2, DDX27, UPP1, LINC00431, IL1RAPL2, DOCK9, SQLE, KRT8P7, AMIGO2, ACSF2, KRT18P45, KRT8P37, FLII, PLAAT2, ANXA3, LASP1, OSBPL3, TMIE, RP1-97D16.1,
BPI, TUBGCP3, ELF5, H2BP2, KRT18P9, E2F7, SPRR1B, CAV2, FDPS, SLCO1B7, ANXA8, BCAR3, JDP2, CTB-60B18.17, ARTN, ZBTB12, GRHL2, ABCB11, WNT10A, TMOD3, FTSJ1, ABHD12B, IL18, CTC-518B2.8, CAPN1,
DUSP4, DLST, ATP5MC1P6, CDA, SNX5P1, SFN, BCL2L1, RP11-1094M14.7, KRT8P23, DHCR7, LIPM, NRG1, ELOVL6, MDFI, EIF2S2P4, KRT8P24, GSDMC, RCOR1, RPL36AP15, DDX12P, ACSL3, ACTG1P20, PLA2G3, TFDP1, KRT8P1,
BLCAP, KRT19P3, ATF6B, DSG3, FAM25C, SOX7, MVD, RP11-486B10.4, PEDS1-UBE2V1, ADGRF1, DDX60L, TGFA, TRIM25, RP11-742D12.1, PACSIN3, TGM2, MICALL1, CRNN, PRRC2A, CCDC9B, FAHD2P1, KRT18, RP11-174O3.3, RP11-467I20.3, CCRL2,
LY6K, OR4V1P, FOXE1, MYO19, USH1G, TNFRSF10A, KLK10, ANKS6, ALDH1A3, HTR7, PTPN1, KRT8P9, CRABP2, KRT8P11, RPRD1B, CDH4, EGFR, PLEK2, MICE, AREG, TNS4, PAQR4, RP11-371A22.1, RP11-184C23.1, IVL,
KDM2A, HMGA1, XXBAC-BPG246D15.9, HCG4B, MYEOV, RP11-73M18.2, CDCA7L, PI16, TRAP1, IER5, CTD-2537I9.19, KRT8P20, STEAP1, GATA3, SLC20A2, KRT8P3, KRT19P1, FDFT1, RAB38, CACNA2D4, KRT18P68, TEAD4, ATAD2, C19orf48P, ZNF861P,
TTC7A, BIK, KRT18P51, EEF1GP1, NRM, KRT8P41, KRT18P1, SIX4, LY6D, CAV1, PAGE3, PRMT5, IL1B, IL36RN, PROSER2, SPIN4, RP11-34P13.16, CTB-31N19.2, NOP56P3, SLC38A1, CANT1, FAM86LP, IFNWP2, KRT8P17, KRT18P8,
HHLA1, NKX2-4, KRT18P33, CTAGE11P, SLC52A3, IL9RP3, E2F8, PRR11, SLCO1B1, KRT80, KRT8P14, SLC45A3, MYBL2, MBOAT2, KRT8P33, SPRR2C, KRT8P19, SPRR2E, KRT8P50, KRT8P45, KRT18P37, RCC2, KRT7, MTHFD1, RP11-1217F2.1
